# long QT syndrome 3

Organism: Drosophila melanogaster
Source: Alliance of Genome Resources disease annotations
Evidence codes: IEA electronic annotation

A long QT syndrome that has material basis in dominant inheritance of mutation in the SCN5A gene on chromosome 3p22.2.

Associated genes (1):
- para (paralytic): implicated via orthology, IEA based on SCN5A (Hsa), Scn5a (Mmu)

Identifier: DOID:0110646
Synonyms: Long QT Syndrome Type 3; LQT3
Parent terms: is a autosomal dominant disease; is a digenic disease; is a long QT syndrome
